Organism: Mus musculus (genes given as human orthologs)
Source: Harmonizome dataset MPO Gene-Phenotype Associations
Set type: phenotype
Association: gene-phenotype associations from phenotyping studies of knockout mice
Measurement: association by various assays depending on phenotype

Genes (63):
- ALX1 (ALX homeobox 1)
- APAF1 (apoptotic peptidase activating factor 1)
- ARID5B (AT-rich interaction domain 5B)
- BMP7 (bone morphogenetic protein 7)
- BMPER (BMP binding endothelial regulator)
- BNC2 (basonuclin zinc finger protein 2)
- CDON (cell adhesion associated, oncogene regulated)
- CHRD (chordin)
- CHUK (component of inhibitor of nuclear factor kappa B kinase complex)
- CSRNP1 (cysteine and serine rich nuclear protein 1)
- DISP1 (dispatched RND transporter family member 1)
- DLX2 (distal-less homeobox 2)
- DLX5 (distal-less homeobox 5)
- DLX6 (distal-less homeobox 6)
- ECE1 (endothelin converting enzyme 1)
- EDNRA (endothelin receptor type A)
- EYA1 (EYA transcriptional coactivator and phosphatase 1)
- FGFR1 (fibroblast growth factor receptor 1)
- FGFR2 (fibroblast growth factor receptor 2)
- FGFRL1 (fibroblast growth factor receptor like 1)
- FOXC1 (forkhead box C1)
- FOXC2 (forkhead box C2)
- FOXF2 (forkhead box F2)
- GJA1 (gap junction protein alpha 1)
- GLI2 (GLI family zinc finger 2)
- GLI3 (GLI family zinc finger 3)
- GSC (goosecoid homeobox)
- HAND2 (heart and neural crest derivatives expressed 2)
- HOXA2 (homeobox A2)
- IRF6 (interferon regulatory factor 6)
- LMO4 (LIM domain only 4)
- LTBP1 (latent transforming growth factor beta binding protein 1)
- LTBP3 (latent transforming growth factor beta binding protein 3)
- MIR140 (microRNA 140)
- MKS1 (MKS transition zone complex subunit 1)
- MN1 (MN1 proto-oncogene, transcriptional regulator)
- NIPBL (NIPBL cohesin loading factor)
- NKX3-2 (NK3 homeobox 2)
- OTX1 (orthodenticle homeobox 1)
- OTX2 (orthodenticle homeobox 2)
- PAX9 (paired box 9)
- PDGFRA (platelet derived growth factor receptor alpha)
- PHC1 (polyhomeotic homolog 1)
- PKD1 (polycystin 1, transient receptor potential channel interacting)
- PKDCC (protein kinase domain containing, cytoplasmic)
- PRRX1 (paired related homeobox 1)
- PTCH1 (patched 1)
- RARA (retinoic acid receptor alpha)
- RARB (retinoic acid receptor beta)
- RARG (retinoic acid receptor gamma)
- RUNX2 (RUNX family transcription factor 2)
- SCHIP1 (schwannomin interacting protein 1)
- SCUBE1 (signal peptide, CUB domain and EGF like domain containing 1)
- SGPL1 (sphingosine-1-phosphate lyase 1)
- SIM2 (SIM bHLH transcription factor 2)
- SKI (SKI proto-oncogene)
- SOX11 (SRY-box transcription factor 11)
- SP3 (Sp3 transcription factor)
- TBX1 (T-box transcription factor 1)
- TGFB2 (transforming growth factor beta 2)
- TIPARP (TCDD inducible poly(ADP-ribose) polymerase)
- TMEM107 (transmembrane protein 107)
- ZEB1 (zinc finger E-box binding homeobox 1)

Gene list: abnormal sphenoid bone morphology
any structural anomaly of the irregularly shaped bone of the base of the skull (Mammalian Phenotype Ontology, MP_0000104)
Link: http://www.informatics.jax.org/searches/Phat.cgi?id=MP:0000104
